Organism: Homo sapiens
Source: Harmonizome dataset HMDB Metabolites of Enzymes
Set type: metabolite
Association: protein-metabolite associations by manual literature curation
Measurement: association by literature curation

Genes (8):
ACP6, AGK, ENPP6, LIPE, MGLL, MOGAT1, MOGAT2, MOGAT3

Set: MG(0:0/20:0/0:0)
Link: http://www.hmdb.ca/metabolites/HMDB11542
